Phenotype: constitutively activated sterol regulatory element binding protein cleavage
Species: Schizosaccharomyces pombe
Database: PomBase single-locus phenotype annotations
Description: A cellular process phenotype in which the proteolytic processing of sterol regulatory element binding protein (SREBP) into its transcriptionally active form is activated continuously. Normally, SREBP is cleaved only in response to altered levels of one or more lipids.
Identifier: FYPO:0006442
Synonyms: constitutively activated SREBP cleavage; constitutively activated sterol regulatory element binding protein cleavage during vegetative growth
Parent terms: is a abnormal protein processing during vegetative growth

Genes whose perturbation gives this phenotype (1):
- scp1 (Sre1 cleavage-activating protein Scap Scp1): scp1-F369R (amino_acid_mutation, Not assayed or wild type, western blot used in manual assertion) PMID:18503029; scp1-R259H (amino_acid_mutation, Not assayed or wild type, western blot used in manual assertion) PMID:18503029; scp1-V388G (amino_acid_mutation, Not assayed or wild type, western blot used in manual assertion) PMID:18503029; 20 more
